Gene list: CENPH
Species: Homo sapiens
Database: Harmonizome dataset NURSA Protein-Protein Interactions
Description: centromere protein H. Centromere and kinetochore proteins play a critical role in centromere structure, kinetochore formation, and sister chromatid separation. The protein encoded by this gene colocalizes with inner kinetochore plate proteins CENP-A and CENP-C in both interphase and metaphase. It localizes outside of centromeric heterochromatin, where CENP-B is localized, and inside the kinetochore corona, where CENP-E is localized during prometaphase. It is thought that this protein can bind to itself, as well as to CENP-A, CENP-B or CENP-C. Multimers of the protein localize constitutively to the inner kinetochore plate and play an important role in the organization and function of the active centromere-kinetochore complex. [provided by RefSeq, Jul 2008] (NCBI Entrez Gene Database, 64946)
Link: http://www.ncbi.nlm.nih.gov/gene/64946
Set type: interacting protein
Association: protein-protein associations by co-occurrence of proteins in complexes recovered using IP-MS
Measurement: protein complex by immuno-precipitation followed by mass spectrometry

Genes (2):
- KIF21A (kinesin family member 21A)
- CUL4B (cullin 4B)
